Organism: Pseudomonas aeruginosa PAO1
Source: Gene Ontology annotations
Aspect: molecular function
Evidence codes: IDA direct assay

Complexes and other annotated entities (1):
- Fucose-binding lectin II complex: enables, IDA PMID:17540045

GO term: fucose binding
Binding to fucose, the pentose 6-deoxygalactose.
Identifier: GO:0042806
Parent terms: is a monosaccharide binding
